G protein-coupled receptor binding
Macaca mulatta, Gene Ontology annotations

Binding to a G protein-coupled receptor.

Identifier: GO:0001664
Synonyms: G protein coupled receptor binding; G-protein coupled receptor binding
Parent terms: is a signaling receptor binding
Child terms with annotated genes: frizzled binding (36); smoothened binding (2); thyrotropin-releasing hormone receptor binding (3); opioid receptor binding (5); adenosine receptor binding (5); adrenergic receptor binding (10); adrenomedullin receptor binding (1); angiotensin receptor binding (4); bradykinin receptor binding (2); C5a anaphylatoxin chemotactic receptor binding (1); calcitonin receptor binding (2); cannabinoid receptor binding (1); endothelial differentiation G protein-coupled receptor binding (2); gastric inhibitory polypeptide receptor binding (1); ghrelin receptor binding (1); glucagon receptor binding (2); motilin receptor binding (1); G protein-coupled serotonin receptor binding (1); olfactory receptor binding (6); oxytocin receptor binding (1); parathyroid hormone receptor binding (1); prostanoid receptor binding (1); proteinase activated receptor binding (2); taste receptor binding (1); vasopressin receptor binding (1); G protein-coupled glutamate receptor binding (6); chemokine receptor binding (74); dopamine receptor binding (9); neuropeptide receptor binding (30)
Aspect: molecular function
Evidence codes: IBA biological aspect of ancestor; IEA electronic annotation

Genes annotated directly (2):
- ARHGEF12 (Rho guanine nucleotide exchange factor 12): enables, IEA; IBA
- ARHGEF1 (Rho guanine nucleotide exchange factor 1): enables, IEA; IBA

Genes annotated directly: enables, IBA (8):
- A0A5F7ZQN0
- ARR3 (arrestin 3)
- GRK2 (G protein-coupled receptor kinase 2)
- INSL5 (insulin like 5)
- RLN3 (relaxin 3)
- SAG (S-antigen visual arrestin)
- TAFA5 (TAFA chemokine like family member 5)
- UTS2B (urotensin 2B)

Genes annotated directly: enables, IBA; IEA (5):
ARHGEF11 ARRB1 GPRASP2 NPB NPW

Genes annotated directly: enables, IEA (25):
- GNA15 (G protein subunit alpha 15)
- PRKN (parkin RBR E3 ubiquitin protein ligase)
- GNA13 (G protein subunit alpha 13)
- USP33 (ubiquitin specific peptidase 33)
- S1PR1 (sphingosine-1-phosphate receptor 1)
- USP20 (ubiquitin specific peptidase 20)
- UCN2 (urocortin 2)
- LOC712405
- ARRB2 (arrestin beta 2)
- DNAJA1 (DnaJ heat shock protein family (Hsp40) member A1)
- PACRG (parkin coregulated)
- FLNA (filamin A)
- GNAQ (G protein subunit alpha q)
- SCT (secretin)
- GNA11 (G protein subunit alpha 11)
- GNA14 (G protein subunit alpha 14)
- FPR1 (formyl peptide receptor 1)
- MARCO (macrophage receptor with collagenous structure)
- TUB (TUB bipartite transcription factor)
- S1PR2 (sphingosine-1-phosphate receptor 2)
- ITGB4 (integrin subunit beta 4)
- FYN (FYN proto-oncogene, Src family tyrosine kinase)
- GNA12 (G protein subunit alpha 12)
- HSPA8 (heat shock protein family A (Hsp70) member 8)
- PPY (pancreatic polypeptide)

Further genes annotated to more specific terms (197):
A0A5F7ZLK6, A0A5F7ZV16, A0A5F7ZY49, A0A5F8AJ51, ACE, ADA2, ADM, ADRA2A, ADRA2C, ADRB1, AGRP, AGT, AGTR1, AKAP5, APELA, APLN, APLP1, ARRDC3, ASIP, AVP, BAMBI, BDKRB2, C3, C5, CALCA,
CALCB, CCDC88C, CCKBR, CCL1, CCL11, CCL13, CCL14, CCL15, CCL16, CCL17, CCL18, CCL19, CCL2, CCL20, CCL21, CCL22, CCL23, CCL24, CCL25, CCL26, CCL27, CCL28, CCL3, CCL4L1, CCL5,
CCL7, CCL8, CCR2, CCRL2, CNIH4, CNRIP1, CRH, CTHRC1, CX3CL1, CX3CR1, CXCL1, CXCL10, CXCL11, CXCL12, CXCL13, CXCL14, CXCL16, CXCL17, CXCL3, CXCL6, CXCL8, CXCL9, DEFB1, DEFB114, DEFB130B,
DEFB4, DNAJC14, DVL1, DVL2, DVL3, EDN1, EDN2, EDN3, FZD7, GCG, GHRH, GHRL, GIP, GNAI1, GNAO1, GPHA2, GPHB5, HCRT, HOMER1, HOMER2, HOMER3, ITCH, KISS1, LOC100423131, LOC100423954,
LOC100424064, LOC100426537, LOC100430627, LOC114673087, LOC114675435, LOC114676064, LOC114680396, LOC693962, LOC694235, LOC694289, LOC701946, LOC703390, LOC707363, LOC714514, LOC721200, LOC723314, LRP6, MAGI2, MAGI3, MLN, MRAP, MSMP, MYOC, NARS1, NDP,
NECAB2, NEDD4, NES, NHERF1, NMB, NMU, NPFFR2, NPPA, NPY, NTS, OXT, P2RY1, P2RY2, PALM, PDCD6IP, PDYN, PENK, PF4, PF4V1, PHB1, PMCH, PNOC, PPBP, PRLH, PRNP,
PSMC5, PTCH1, PTGER1, PTH, PYY, QRFP, RALA, RAPGEF2, REEP1, REEP2, RNF43, RPGRIP1L, RSPO3, RTP1, RTP2, RTP3, RTP4, RTP5, SDCBP, SFRP1, TAC1, TFF2, TMED2, UCN, USP4,
VIP, WNT1, WNT10A, WNT10B, WNT11, WNT16, WNT2, WNT2B, WNT3, WNT3A, WNT4, WNT5A, WNT5B, WNT6, WNT7A, WNT7B, WNT8A, WNT8B, WNT9A, WNT9B, XCL1, ZNRF3
